Hemangioblastoma
Homo sapiens, Harmonizome dataset DISEASES Text-mining Gene-Disease Association Evidence Scores 2025

Set type: disease
Association: gene-disease associations from automated text-mining of biomedical literature
Measurement: association by text-mining

Genes (362):
VHL SDHD EPAS1 MEN1 SDHB NF1 ELOC TMEM127 ELOB CUL2 SDHAF2 RET HIF1A SDHA SDHC EGLN1 EIF5B CHGA ENO2 VHLL CA9 SYP ARNT TSC2 FLCN
RBX1 SST FH EPO EGLN2 MTOR EGLN3 TP53 NF2 PBRM1 CD34 ATRX PAX8 SLC2A1 HIF3A GAST KIF1B TCHP MAX MDH2 PTEN PPY DAXX SETD2 VIP
PECAM1 PNMT TGFA MME BRK1 JADE1 SLC25A11 AKT1 SSTR2 TFE3 KDR KRT7 PIK3CA PAX2 TSC1 GCG CDKN2A BRCA1 PDPN GFAP IDH1 SLC49A4 POLR2G EGFR EPOR
BRCA2 FLT1 CSDE1 CDKN1B MYC SMARCB1 USP33 KIT PIK3CD PIK3CG PIK3CB MUTYH POMC KDM5C PDGFRB BRAF HRAS NCAM1 FNIP1 BAP1 AQP1 INS KRAS CTNNB1 CHEK2
STK11 MET P4HA1 AMACR SDHAF1 SSTR5 VBP1 MLH1 CCND1 P4HA2 DCAF4L1 HIF1AN MSH2 CA12 MGMT IDH2 USP20 FNIP2 NEK8 ATM IFNA17 KIAA1549 PMS2 MAML3 IFNA1
PDGFRA PKHD1 EP300 IFNA10 IFNA7 IFNA14 IFNA16 IFNA8 IFNA6 IFNA21 IFNA2 IFNA5 IFNA13 FN1 CDH1 IFNA4 TERT RASSF1 SCT MSH6 OFD1 MDM2 SMAD4 GNAS PRKAR1A
PGF FGFR1 MYCN H3-3B CXCR4 KRT8 RWDD3 CEACAM5 GHRH SHH WT1 FLT4 TBXT SSTR1 CD99 OLIG2 IL2 PDGFB KRT20 PKD1 KDM6A PALB2 TGFB1 ERBB2 ELOA2
BPGM CD99L2 HSP90AB1 NEDD8 PKD2 REN NEK9 CDK4 EGF IGF2 KIF3A PDK1 SKP1 HSP90AA1 CUL1 SMARCA4 CD274 ZNF814 SSTR3 FHIT CDKN2B CDKN2C H3-3A PTCH1 NTRK1
TFEB HGF NPHP1 PGR IGF1 FGF2 MITF CA14 CDC73 ZHX2 TEK CUL5 JAK2 LDHA PXDN BCL2 PXDNL ATP4A TH PGK1 ATP12A NRAS POLR2A SRC STAT6
PIK3C3 INVS MAPKBP1 EPHB4 PTH H3C12 AXL SOX10 RHEB KRT19 SLC18A1 USP8 ACTB RASA1 BNIP3 SLC6A2 UBE2S MLST8 DICER1 ALB CD68 ELOA CALB2 CEP68 CHGB
SMARCE1 SSTR4 GCGR CCM2 FLT3 CDK6 HNF1B H3-5 EWSR1 CUL3 STAT3 CA5A RPTOR H3C13 PKM H3-4 PRL KMT2C EFNB2 PARP1 ADRB2 KMT2D CA7 FGF4 RAPH1
POU5F1 LOX INSM1 SFMBT1 FGFR3 FGF6 FGF17 FGF18 FGF5 UMOD CDKN3 RPS6KB1 FGF3 PDCD10 FGF20 NPHP3 FGF10 THRB FGF22 FGF16 HOXD11 BARD1 GATA3 ALK SUFU
FANCD2 BBS4 DAPK1 FGF8 MXD1 ESR1 JUN KRIT1 FGF9 DEPDC5 FGF7 GAPDH DDB1 RARB AFP PTHLH PHLDA3 NKX2-1 CD44 ARID1A FOLH1 CTLA4 VIM CWC27 NAB2
CXCL12 PROM1 TRAF7 NES UBE3A EZR GPR101 TMEM67 MN1 AIP CA2 RNF139 CDH13 NDRG3 GLI1 CLN5 SLC16A4 ABL1 UBR1 NTS CDX2 MARCHF6 CUL7 MAPK3 RB1
GANAB CA5B IL6 GOT2 EIF4EBP1 CISH ZUP1 MMP9 CDK2 EPCAM MUC1 ARNT2
